Synaptic vesicle amine transporter (SLC18A2)
Therapeutic Target Database, successful target

Gene: SLC18A2
Synonyms: Vesicular amine transporter; Vesicular Monoamine Transporter; VMAT; VAT; Solute carrier family 18 member 2; SLC18A2; Monoamine transporter
Class: Major facilitator superfamily
Function: Involved in the ATP-dependent vesicular transport of biogenic amine neurotransmitters. Pumps cytosolic monoamines including dopamine, norepinephrine, serotonin, and histamine into synaptic vesicles. Requisite for vesicular amine storage prior to secretion via exocytosis.

Drugs by highest clinical status
Approved: Tetrabenazine (blocker); Deutetrabenazine (modulator); Alseroxylon (blocker); Reserpine (blocker); Valbenazine Tosylate (modulator); Alkavervir (modulator)
Phase 4: Ingrezza
Phase 3: AV 133 (enhancer); NBI-98854 (inhibitor)
Phase 2: Lobeline (inhibitor); SOM3355 (inhibitor)
Investigative: [125I]7-azido-8-iodoketanserine (inhibitor); [11C]DTBZ (inhibitor); METHYLENEDIOXYMETHAMPHETAMINE (antagonist); MMDA (antagonist); Beta-methoxyamphetamine (antagonist)
